Kinase: ACVR1 (activin A receptor type 1)
Organism: Homo sapiens
Source: KEA3, mentha library
Content: binding partners from mentha

Interacting proteins (33):
ENG PEG10 SMAD6 BMP7 IGSF1 MED16 BMPR2 USP15 TGFBR1 ACVRL1 GDF5 GRAMD1A SMAD5 OTUB1 LRRIQ1 TNFRSF10A MRAP2 ACVR2A RNF149 BMPR1A SMAD7 ACVR1B TGFBRAP1 ARV1 SMURF1
BAMBI INHBA SMAD1 TGFBR2 TSC22D1 CD320 FNTA ACVR1
